Compound: WIN 55212-2
Species: Homo sapiens
Database: Probes & Drugs

Targets (24):
- ALDH1A1 (aldehyde dehydrogenase 1 family member A1): biochemical pActivity 4.95
- ALOX15 (arachidonate 15-lipoxygenase): biochemical pActivity 4.6
- BLM (BLM RecQ like helicase): biochemical pActivity 4.45
- CHRM1 (cholinergic receptor muscarinic 1): biochemical pActivity 5.45
- CNR1 (cannabinoid receptor 1): agonist, inhibitor; biochemical pActivity 7.8; cellular pActivity 7.42
- CNR2 (cannabinoid receptor 2): biochemical pActivity 7.62
- CYP2C19 (cytochrome P450 family 2 subfamily C member 19): biochemical pActivity 5.0
- CYP2C9 (cytochrome P450 family 2 subfamily C member 9): biochemical pActivity 5.9
- CYP2D6 (cytochrome P450 family 2 subfamily D member 6 (gene/pseudogene)): biochemical pActivity 4.8
- CYP3A4 (cytochrome P450 family 3 subfamily A member 4): biochemical pActivity 5.9
- GLRA2 (glycine receptor alpha 2): antagonist
- GLRA3 (glycine receptor alpha 3): antagonist
- GMNN (geminin DNA replication inhibitor): biochemical pActivity 5.15
- HIF1A (hypoxia inducible factor 1 subunit alpha): biochemical pActivity 4.6
- LEF: biochemical pActivity 5.5
- LMNA (lamin A/C): biochemical pActivity 4.8
- MTOR (mechanistic target of rapamycin kinase): cellular pActivity 4.78
- NFKB1 (nuclear factor kappa B subunit 1): biochemical pActivity 4.55
- NPSR1 (neuropeptide S receptor 1): biochemical pActivity 5.0
- PAX8 (paired box 8): cellular pActivity 5.06
- PMP22 (peripheral myelin protein 22): biochemical pActivity 4.72
- PTPN11 (protein tyrosine phosphatase non-receptor type 11): biochemical pActivity 4.6
- RORC (RAR related orphan receptor C): biochemical pActivity 4.7
- THPO (thrombopoietin): biochemical pActivity 4.9
